Transcription factor: CBF1 (Cbf1p) (part 1 of 2)
Species: Saccharomyces cerevisiae
Database: TFLink, small- and large-scale evidence

Targets (4449):
AAC1, AAD10, AAD14, AAD15, AAD16, AAD4, AAD6, AAH1, AAP1, AAT1, AAT2, ABD1, ABF1, ABF2, ABP1, ABP140, ABZ1, ABZ2, ACB1, ACC1, ACF2, ACF4, ACH1, ACK1, ACL4,
ACM1, ACO1, ACO2, ACP1, ACS1, ACS2, ACT1, ADA2, ADD37, ADD66, ADE1, ADE12, ADE13, ADE16, ADE17, ADE2, ADE3, ADE4, ADE5, ADE6, ADE8, ADH1, ADH2, ADH3, ADH4,
ADH5, ADH6, ADH7, ADI1, ADK1, ADK2, ADO1, ADP1, ADR1, ADY2, AEP2, AEP3, AFG1, AFG2, AFG3, AFI1, AFT1, AFT2, AGA1, AGA2, AGC1, AGE1, AGP1, AGP2, AGP3,
AGX1, AHA1, AHC1, AHC2, AHP1, AHT1, AIF1, AIM10, AIM11, AIM17, AIM18, AIM19, AIM2, AIM20, AIM21, AIM22, AIM25, AIM26, AIM29, AIM3, AIM32, AIM33, AIM34, AIM36, AIM39,
AIM4, AIM41, AIM44, AIM46, AIM6, AIM7, AIP1, AIR1, AIR2, AKL1, AKR1, AKR2, ALA1, ALB1, ALD2, ALD3, ALD5, ALD6, ALE1, ALG1, ALG11, ALG13, ALG14, ALG2, ALG3,
ALG5, ALG6, ALG7, ALG8, ALG9, ALK1, ALK2, ALO1, ALR1, ALR2, ALT1, ALT2, ALY1, AMD1, AMD2, AME1, AMF1, AMN1, AMS1, ANB1, ANP1, ANT1, AOS1, APA1, APA2,
APC11, APC2, APC5, APC9, APD1, APE2, APE3, APE4, API2, APL1, APL2, APL3, APL4, APL5, APL6, APM1, APM2, APM3, APM4, APN1, APN2, APP1, APQ12, APS1, APS2,
APS3, APT1, APT2, AQR1, AQY1, AQY2, ARA1, ARA2, ARB1, ARC1, ARC15, ARC18, ARC40, ARD1, ARE1, ARE2, ARF2, ARF3, ARG1, ARG2, ARG3, ARG4, ARG5, ARG8, ARG80,
ARG81, ARG82, ARH1, ARI1, ARK1, ARL1, ARL3, ARN1, ARN2, ARO2, ARO3, ARO4, ARO7, ARO8, ARO80, ARO9, ARP1, ARP2, ARP3, ARP4, ARP5, ARP6, ARP7, ARP8, ARP9,
ARR1, ARR2, ARR3, ART5, ARV1, ARX1, ASA1, ASE1, ASF1, ASF2, ASG1, ASG7, ASH1, ASI1, ASI2, ASI3, ASK1, ASK10, ASM4, ASN2, ASP1, ASP3-1, ASP3-2, ASP3-3, ASP3-4,
ASR1, AST2, ATC1, ATE1, ATF1, ATF2, ATG1, ATG10, ATG11, ATG12, ATG13, ATG15, ATG16, ATG18, ATG19, ATG2, ATG20, ATG21, ATG26, ATG27, ATG29, ATG3, ATG31, ATG32, ATG33,
ATG36, ATG4, ATG40, ATG41, ATG5, ATG8, ATG9, ATH1, ATM1, ATO3, ATP1, ATP11, ATP12, ATP14, ATP15, ATP16, ATP17, ATP18, ATP19, ATP2, ATP20, ATP22, ATP23, ATP25, ATP3,
ATP4, ATP7, ATP8, ATR1, ATS1, ATX1, ATX2, AUA1, AUS1, AVO1, AVT1, AVT5, AVT6, AVT7, AXL1, AXL2, AYT1, AZF1, AZR1, BAG7, BAP3, BAR1, BAS1, BAT1, BAT2,
BBC1, BBP1, BCD1, BCH1, BCH2, BCK1, BCK2, BCP1, BCS1, BCY1, BDF1, BDF2, BDH1, BDH2, BDP1, BDS1, BEM1, BEM2, BEM3, BEM4, BER1, BET1, BET2, BET3, BET4,
BET5, BFR1, BFR2, BGL2, BIG1, BIK1, BIM1, BIO2, BIO3, BIO4, BIO5, BIR1, BIT2, BLI1, BLM10, BLS1, BMH1, BMH2, BMS1, BMT2, BMT5, BMT6, BNA1, BNA3, BNA4,
BNA5, BNA6, BNI1, BNI4, BNI5, BNS1, BOI1, BOI2, BOL2, BOL3, BOP2, BOP3, BOR1, BOS1, BPL1, BPT1, BRE1, BRE2, BRE4, BRE5, BRF1, BRP1, BRR1, BRR2, BRX1,
BSC1, BSD2, BSP1, BST1, BTN2, BTS1, BTT1, BUB1, BUB2, BUB3, BUD13, BUD14, BUD16, BUD17, BUD19, BUD20, BUD21, BUD22, BUD23, BUD26, BUD27, BUD28, BUD3, BUD31, BUD32,
BUD4, BUD5, BUD7, BUD8, BUD9, BUG1, BUL1, BUL2, BUR6, BXI1, BZZ1, CAB1, CAB2, CAB3, CAB4, CAB5, CAC2, CAD1, CAF120, CAF130, CAF16, CAF20, CAF4, CAF40, CAJ1,
CAK1, CAM1, CAN1, CAP1, CAP2, CAR1, CAR2, CAT2, CAT5, CAT8, CBC2, CBF1, CBF2, CBF5, CBK1, CBP1, CBP2, CBP3, CBP4, CBP6, CBR1, CBS1, CBS2, CBT1, CCA1,
CCC1, CCC2, CCE1, CCH1, CCL1, CCM1, CCP1, CCR4, CCS1, CCT2, CCT3, CCT4, CCT5, CCT6, CCT7, CCT8, CCW12, CCW14, CCW22, CCZ1, CDA1, CDC1, CDC10, CDC12, CDC14,
CDC15, CDC16, CDC19, CDC20, CDC21, CDC23, CDC24, CDC25, CDC26, CDC27, CDC28, CDC3, CDC33, CDC34, CDC36, CDC37, CDC39, CDC4, CDC40, CDC42, CDC45, CDC48, CDC5, CDC50, CDC53,
CDC6, CDC60, CDC7, CDC73, CDC8, CDC9, CDD1, CDH1, CDS1, CEF1, CEG1, CEM1, CEP3, CET1, CEX1, CFD1, CFT1, CFT2, CGI121, CGR1, CHA1, CHA4, CHC1, CHD1, CHK1,
CHL1, CHL4, CHO1, CHO2, CHS1, CHS2, CHS3, CHS6, CHS7, CHZ1, CIA1, CIC1, CIK1, CIN1, CIN2, CIN4, CIN5, CIN8, CIR1, CIR2, CIS3, CIT1, CIT2, CIT3, CKA1,
CKA2, CKB1, CKB2, CKS1, CLA4, CLB1, CLB2, CLB3, CLB4, CLB5, CLB6, CLC1, CLD1, CLF1, CLG1, CLN1, CLN2, CLN3, CLP1, CLU1, CMC1, CMC2, CMK1, CMK2, CMP2,
CMR1, CNA1, CNB1, CNE1, CNL1, CNM67, CNN1, CNS1, COA1, COA2, COA6, COF1, COG1, COG2, COG3, COG4, COG5, COG7, COG8, COP1, COQ10, COQ11, COQ2, COQ4, COQ5,
COQ6, COQ8, COR1, COS1, COS111, COS12, COS2, COS3, COS4, COS5, COS6, COS7, COS8, COS9, COT1, COX10, COX11, COX12, COX13, COX14, COX15, COX16, COX17, COX18, COX19,
COX20, COX23, COX4, COX5B, COX6, COX7, COX8, COX9, CPA1, CPA2, CPD1, CPR1, CPR2, CPR3, CPR4, CPR5, CPR6, CPR7, CPR8, CPS1, CPT1, CQD2, CRC1, CRD1, CRG1,
CRH1, CRM1, CRN1, CRP1, CRS5, CRT10, CRZ1, CSE1, CSE2, CSE4, CSF1, CSG2, CSH1, CSI1, CSI2, CSL4, CSM1, CSM2, CSM3, CSR1, CSR2, CST26, CST6, CST9, CTA1,
CTF13, CTF18, CTF19, CTF3, CTF4, CTF8, CTH1, CTI6, CTK1, CTK2, CTK3, CTL1, CTM1, CTP1, CTR1, CTR2, CTR9, CTS1, CTS2, CTT1, CUE1, CUE2, CUE3, CUE4, CUE5,
CUL3, CUP1-1, CUP1-2, CUP2, CUP9, CUR1, CUS1, CUS2, CUZ1, CWC15, CWC21, CWC22, CWC23, CWC24, CWC25, CWC27, CWH41, CWH43, CWP1, CWP2, CYB2, CYB5, CYC1, CYC2, CYC3,
CYC7, CYC8, CYK3, CYR1, CYS3, CYS4, CYT1, CYT2, DAD1, DAL2, DAL3, DAL4, DAL5, DAL7, DAL80, DAL81, DAL82, DAM1, DAN1, DAP1, DAP2, DAS1, DAT1, DBF20, DBF4,
DBP1, DBP10, DBP2, DBP3, DBP5, DBP6, DBP7, DBP8, DBP9, DBR1, DCC1, DCD1, DCN1, DCP1, DCP2, DCR2, DCS1, DCS2, DCW1, DDC1, DDI1, DDI2, DDP1, DDR2, DDR48,
DED1, DED81, DEF1, DEG1, DEP1, DER1, DET1, DFG10, DFG16, DFG5, DFM1, DFR1, DGA1, DGK1, DGR2, DHH1, DHR2, DIA1, DIA2, DIA3, DIB1, DIC1, DID2, DIE2, DIG1,
DIG2, DIM1, DIN7, DIP2, DIS3, DJP1, DLD2, DLD3, DLS1, DLT1, DMA1, DMA2, DMC1, DML1, DNF1, DNF3, DNL4, DNM1, DOA1, DOA4, DOC1, DOG1, DOG2, DOM34, DOP1,
DOS2, DOT5, DOT6, DPB11, DPB2, DPB3, DPB4, DPH1, DPH2, DPH5, DPH6, DPL1, DPM1, DPP1, DPS1, DRE2, DRN1, DRS1, DRS2, DSD1, DSE1, DSE2, DSE3, DSE4, DSF1,
DSF2, DSK2, DSL1, DSS1, DSS4, DST1, DTD1, DUG2, DUG3, DUN1, DUO1, DUR1, DUR3, DUS1, DUS3, DUS4, DUT1, DXO1, DYN1, DYN2, EAF3, EAF5, EAF7, EAP1, EBP2,
EBS1, ECI1, ECL1, ECM1, ECM10, ECM11, ECM14, ECM15, ECM16, ECM19, ECM2, ECM21, ECM25, ECM27, ECM29, ECM3, ECM30, ECM31, ECM32, ECM33, ECM38, ECM4, ECM5, ECM7, ECM8,
ECM9, ECT1, EDC1, EDC2, EDC3, EDS1, EEB1, EFB1, EFM2, EFM3, EFM4, EFM5, EFR3, EFT1, EGD1, EGD2, EGH1, EGT2, EHD3, EHT1, EIS1, EKI1, ELA1, ELF1, ELG1,
ELO1, ELO2, ELO3, ELP2, ELP3, ELP4, ELP6, EMC1, EMC3, EMC4, EMC5, EMC6, EMG1, EMI1, EMI2, EMP24, EMP46, EMP47, EMP70, EMW1, ENA1, ENA2, ENA5, END3, ENO1,
ENO2, ENP1, ENP2, ENT1, ENT2, ENT3, ENT5, ENV11, ENV7, ENV9, EOS1, EPL1, EPS1, EPT1, ERC1, ERD1, ERD2, ERF2, ERG10, ERG11, ERG12, ERG13, ERG2, ERG20, ERG24,
ERG25, ERG26, ERG27, ERG28, ERG3, ERG5, ERG6, ERG7, ERG8, ERG9, ERI1, ERJ5, ERO1, ERP1, ERP2, ERP3, ERP4, ERP5, ERP6, ERR1, ERR2, ERS1, ERT1, ERV1, ERV14,
ERV15, ERV25, ERV29, ERV46, ESA1, ESBP6, ESC1, ESF1, ESF2, ESL1, ESL2, ESP1, ESS1, EST1, EST2, EST3, ETP1, ETR1, EUC1, EUG1, EXG1, EXG2, EXO1, EXO70, EXO84,
EXP1, FAA1, FAA2, FAA4, FAB1, FAD1, FAF1, FAR1, FAR10, FAR11, FAR3, FAR7, FAR8, FAS1, FAS2, FAT1, FAU1, FBA1, FBP1, FBP26, FCF1, FCF2, FCP1, FCY1, FCY2,
FCY21, FCY22, FDC1, FDH2, FEN2, FES1, FET3, FET4, FET5, FEX1, FEX2, FHL1, FHN1, FIP1, FIR1, FIS1, FIT1, FIT2, FIT3, FKH2, FKS1, FKS3, FLC1, FLC2, FLC3,
FLO1, FLO10, FLO11, FLO5, FLO8, FLO9, FLR1, FMN1, FMO1, FMP10, FMP16, FMP23, FMP25, FMP27, FMP30, FMP32, FMP33, FMP41, FMP42, FMP46, FMP48, FMP52, FMT1, FOB1, FOL1,
FOL2, FOL3, FOX2, FPR1, FPR2, FPR3, FPR4, FPS1, FRD1, FRE3, FRE5, FRE6, FRE8, FRK1, FRM2, FRQ1, FRS1, FRS2, FRT1, FRT2, FSF1, FSH1, FSH2, FSH3, FTH1,
FTR1, FUB1, FUM1, FUN12, FUN14, FUN19, FUN26, FUN30, FUR1, FUR4, FUS1, FUS2, FUS3, FYV1, FYV10, FYV12, FYV6, FYV7, FYV8, FZF1, FZO1, GAA1, GAB1, GAD1, GAL1,
GAL10, GAL11, GAL2, GAL3, GAL4, GAL7, GAL80, GAL83, GAP1, GAR1, GAS1, GAS2, GAS3, GAS4, GAS5, GAT1, GAT2, GAT3, GBP2, GCD1, GCD10, GCD11, GCD2, GCD6, GCD7,
GCG1, GCN1, GCN2, GCN20, GCN3, GCN5, GCR2, GCS1, GCV1, GCV2, GCV3, GCY1, GDA1, GDB1, GDE1, GDH1, GDH2, GDH3, GDI1, GDS1, GDT1, GEA1, GEA2, GEM1, GEP3,
GEP4, GEP5, GEP7, GET1, GET2, GET3, GET4, GEX2, GFA1, GFD1, GFD2, GGA1, GGA2, GGC1, GIC2, GID7, GID8, GIM3, GIM4, GIM5, GIN4, GIP2, GIP4, GIR2, GIS3,
GIS4, GIT1, GLC3, GLC7, GLD1, GLE1, GLE2, GLG1, GLG2, GLK1, GLN1, GLN3, GLN4, GLO1, GLO2, GLO3, GLO4, GLR1, GLT1, GLY1, GMC1, GMH1, GNA1, GND1, GND2,
GNP1, GNT1, GON7, GOR1, GOS1, GOT1, GPA1, GPA2, GPB1, GPB2, GPD1, GPD2, GPG1, GPH1, GPI1, GPI10, GPI11, GPI12, GPI13, GPI15, GPI16, GPI17, GPI18, GPI19, GPI2,
GPI8, GPM1, GPM3, GPN2, GPN3, GPP1, GPP2, GPR1, GPT2, GPX1, GPX2, GRC3, GRE1, GRE2, GRE3, GRH1, GRR1, GRS1, GRS2, GRX1, GRX2, GRX3, GRX4, GRX5, GRX6,
GRX7, GRX8, GSC2, GSF2, GSH1, GSH2, GSM1, GSP1, GSP2, GSY1, GSY2, GTB1, GTO1, GTR1, GTR2, GTT1, GTT2, GTT3, GUA1, GUD1, GUF1, GUK1, GUP1, GUP2, GUS1,
GUT1, GUT2, GVP36, GYL1, GYP1, GYP5, GYP6, GYP7, GYP8, GZF3, HAA1, HAC1, HAL1, HAL5, HAL9, HAM1, HAP1, HAP2, HAP3, HAP4, HAP5, HAS1, HAT1, HAT2, HBS1,
HBT1, HCA4, HCH1, HCM1, HCR1, HCS1, HDA1, HDA2, HDA3, HEF3, HEH2, HEK2, HEL2, HEM1, HEM12, HEM13, HEM14, HEM15, HEM2, HEM3, HEM4, HER1, HFA1, HFD1, HFI1,
HFM1, HGH1, HHF1, HHO1, HHT1, HIF1, HIM1, HIP1, HIR1, HIR2, HIS1, HIS2, HIS3, HIS4, HIS5, HIS6, HIS7, HIT1, HKR1, HLJ1, HLR1, HMF1, HMG1, HMG2, HMI1,
HMO1, HMRA1, HMS1, HMS2, HMT1, HNM1, HNT1, HNT2, HNT3, HO, HOC1, HOF1, HOG1, HOL1, HOM2, HOM3, HOM6, HOR7, HOS1, HOS2, HOS3, HOT1, HOT13, HPA2, HPA3,
HPC2, HPF1, HPT1, HRB1, HRD1, HRD3, HRI1, HRP1, HRQ1, HRR25, HRT1, HRT3, HSC82, HSE1, HSF1, HSH155, HSH49, HSL1, HSL7, HSM3, HSP104, HSP12, HSP150, HSP26, HSP30,
HSP32, HSP33, HSP42, HSP60, HSP78, HSP82, HST1, HST2, HST3, HST4, HSV2, HTA1, HTA2, HTB1, HTB2, HTD2, HTL1, HTZ1, HUA1, HUB1, HUG1, HUL4, HUL5, HUR1, HUT1,
HVG1, HXK1, HXK2, HXT1, HXT10, HXT11, HXT12, HXT13, HXT14, HXT16, HXT2, HXT3, HXT4, HXT5, HXT6, HXT7, HXT8, HXT9, HYM1, HYP2, HYR1, IAH1, IBA57, ICE2, ICL1,
ICL2, ICP55, ICS2, ICT1, ICY1, IDH1, IDH2, IDI1, IDP1, IDP2, IDP3, IES1, IES2, IES3, IES4, IES5, IES6, IFA38, IFH1, IFM1, IGD1, IGO1, IGO2, IKI1, IKI3,
IKS1, ILM1, ILV1, ILV2, ILV3, ILV5, ILV6, IMA2, IMA3, IMA4, IMD2, IMD3, IMD4, IME1, IME2, IME4, IMG1, IMG2, IMH1, IML1, IML2, IML3, IMO32, IMP3, IMP4,
INA17, INA22, INH1, INM1, INN1, INO1, INO2, INO4, INO80, INP1, INP2, INP51, INP53, IOC2, IOC3, IOC4, IPI1, IPI3, IPK1, IPP1, IPT1, IQG1, IRA1, IRA2, IRC13,
IRC20, IRC21, IRC22, IRC23, IRC24, IRC25, IRC3, IRC4, IRC5, IRC6, IRC7, IRC8, IRR1, ISA1, ISA2, ISC1, ISC10, ISD11, ISF1, ISM1, ISN1, ISR1, IST1, IST2, ISU1,
ISU2, ISW1, ISW2, ITC1, ITR1, ITR2, IWR1, IXR1, IZH2, IZH3, IZH4, JAC1, JEM1, JEN1, JHD1, JHD2, JID1, JIP3, JIP4, JIP5, JJJ1, JJJ3, JLP2, JNM1, JSN1,
KAE1, KAP104, KAP114, KAP120, KAP122, KAP123, KAR1, KAR2, KAR3, KAR4, KAR5, KAR9, KCC4, KCS1, KDX1, KEG1, KEI1, KEL1, KEL2, KEL3, KES1, KEX1, KEX2, KGD1, KGD2,
KGD4, KHA1, KIC1, KIN1, KIN2, KIN28, KIN3, KIN4, KIN82, KIP1, KIP2, KIP3, KKQ8, KNH1, KNS1, KOG1, KRE2, KRE28, KRE29, KRE33, KRE5, KRE6, KRE9, KRR1, KRS1,
KSP1, KTI12, KTR1, KTR2, KTR3, KTR4, KTR5, KTR6, KTR7, KXD1, LAA1, LAC1, LAG1, LAG2, LAM1, LAM4, LAM6, LAP2, LAP3, LAS1, LAS17, LAS21, LAT1, LCB1, LCB2,
LCB3, LCB4, LCB5, LCD1, LCL1, LCL2, LCL3, LCP5, LDB16, LDB17, LDB18, LDB19, LDB7, LDH1, LDS1, LEA1, LEE1, LEM3, LEO1, LEU1, LEU3, LEU4, LEU5, LEU9, LGE1,
LHP1, LHS1, LIA1, LIF1, LIN1, LIP1, LIP2, LIP5, LNP1, LOA1, LOC1, LOS1, LOT5, LOT6, LPD1, LPP1, LPX1, LRE1, LRO1, LRP1, LRS4, LSB1, LSB3, LSB5, LSB6,
LSC1, LSC2, LSG1, LSM1, LSM12, LSM2, LSM3, LSM4, LSM5, LSM6, LSM7, LSM8, LSP1, LST4, LST8, LTE1, LTO1, LTP1, LUC7, LYP1, LYS1, LYS12, LYS14, LYS2, LYS20,
LYS21, LYS4, LYS9, MAC1, MAD1, MAD3, MAE1, MAF1, MAG2, MAK10, MAK11, MAK16, MAK21, MAK3, MAK31, MAK32, MAK5, MAL12, MAL13, MAM1, MAM3, MAM33, MAP1, MAP2, MAS1,
MAS2, MATALPHA1, MATALPHA2, MBA1, MBB1, MBF1, MBP1, MBR1, MCA1, MCD1, MCD4, MCH1, MCH4, MCH5, MCK1, MCM1, MCM10, MCM16, MCM2, MCM21, MCM22, MCM3, MCM4, MCM5, MCM7,
MCR1, MCT1, MCX1, MDE1, MDG1, MDH1, MDH2, MDH3, MDJ1, MDJ2, MDL2, MDM10, MDM12, MDM20, MDM31, MDM32, MDM34, MDM35, MDM36, MDM38, MDR1, MDV1, MDY2, MEC1, MEC3,
MED1, MED11, MED2, MED7, MED8, MEF1, MEF2, MEH1, MEP1, MEP2, MEP3, MES1, MET1, MET10, MET12, MET13, MET14, MET16, MET17, MET18, MET2, MET22, MET28, MET3, MET30,
MET32, MET4, MET5, MET6, MET7, MET8, MEU1, MEX67, MFA1, MFA2, MFB1, MFG1, MFM1, MGA1, MGA2, MGE1, MGM1, MGM101, MGR1, MGR2, MGR3, MGS1, MGT1, MHP1, MHR1,
MHT1, MIA40, MIC12, MIC19, MIC26, MIC27, MID1, MID2, MIF2, MIG1, MIG2, MIG3, MIH1, MIM1, MIP6, MIR1, MIS1, MIT1, MIX14, MIX17, MIX23, MKC7, MKK1, MKK2, MKS1,
MKT1, MLC1, MLF3, MLH2, MLH3, MLP1, MLP2, MLS1, MMF1, MMM1, MMP1, MMS1, MMS2, MMS22, MMS4, MMT1, MMT2, MND2, MNE1, MNL1, MNL2, MNN1, MNN10, MNN11, MNN2,
MNN4, MNN5, MNN9, MNP1, MNR2, MNS1, MNT2, MNT3, MNT4, MOB1, MOB2, MOG1, MOH1, MON1, MON2, MOT1, MOT2, MOT3, MPC1, MPC2, MPC3, MPD1, MPD2, MPE1, MPH1,
MPH2, MPH3, MPP10, MPP6, MPS2, MPS3, MPT5, MRD1, MRE11, MRF1, MRH1, MRH4, MRI1, MRK1, MRL1, MRM1, MRM2, MRN1, MRP1, MRP10, MRP13, MRP2, MRP20, MRP21, MRP4,
MRP49, MRP51, MRP7, MRP8, MRPL1, MRPL10, MRPL11, MRPL13, MRPL15, MRPL16, MRPL17, MRPL19, MRPL20, MRPL22, MRPL23, MRPL24, MRPL25, MRPL27, MRPL28, MRPL3, MRPL31, MRPL32, MRPL33, MRPL35, MRPL36,
MRPL37, MRPL38, MRPL39, MRPL4, MRPL49, MRPL50, MRPL51, MRPL6, MRPL7, MRPL8, MRPL9, MRPS12, MRPS17, MRPS18, MRPS28, MRPS35, MRPS5, MRPS8, MRPS9, MRS1, MRS2, MRS3, MRS4, MRS6, MRX1,
MRX3, MRX6, MRX7, MRX8, MRX9, MSA1, MSB1, MSB2, MSB4, MSC1, MSC2, MSC3, MSC6, MSC7, MSD1, MSE1, MSF1, MSG5, MSH2, MSH3, MSH4, MSH5, MSH6, MSK1, MSL5,
MSM1, MSN1, MSN2, MSN4, MSN5, MSP1, MSR1, MSS1, MSS11, MSS116, MSS18, MSS2, MSS4, MSS51, MST1, MST27, MST28, MSW1, MSY1, MTC1, MTC2, MTC3, MTC4, MTC6, MTD1,
MTF1, MTF2, MTG1, MTG2, MTH1, MTL1, MTM1, MTO1, MTQ1, MTQ2, MTR10, MTR2, MTR3, MTR4, MTW1, MUB1, MUD1, MUD2, MUK1, MUM2, MUM3, MUP1, MUP3, MUS81, MVB12,
MVD1, MVP1, MXR1, MXR2, MYO1, MYO2, MYO3, MYO4, MYO5, NAB2, NAB3, NAB6, NAF1, NAG1, NAM2, NAM7, NAM8, NAM9, NAN1, NAP1, NAR1, NAS2, NAS6, NAT1, NAT2,
NAT3, NAT4, NBA1, NBP2, NBP35, NCA2, NCA3, NCB2, NCE101, NCE102, NCE103, NCL1, NCP1, NCR1, NCS6, NDC1, NDD1, NDE1, NDI1, NDT80, NEM1, NET1, NEW1, NFI1, NFS1,
NFU1, NGG1, NGL1, NGL2, NGL3, NGR1, NHA1, NHP2, NHP6A, NHP6B, NHX1, NIC96, NIF3, NIP1, NIP100, NIP7, NIT1, NIT2, NIT3, NKP1, NMA1, NMA111, NMD2, NMD3, NMD5,
NMT1, NNF1, NNF2, NNK1, NNT1, NOB1, NOC2, NOC3, NOC4, NOG1, NOG2, NOP1, NOP10, NOP12, NOP13, NOP14, NOP16, NOP19, NOP2, NOP4, NOP53, NOP56, NOP58, NOP6, NOP7,
NOP8, NOP9, NOT3, NOT5, NPL4, NPP1, NPP2, NPR1, NPR2, NPR3, NPT1, NPY1, NQM1, NRD1, NRG1, NRG2, NRK1, NRM1, NRP1, NRT1, NSA1, NSA2, NSE4, NSG1, NSG2
